GO term: negative regulation of vitamin D receptor signaling pathway
Species: Danio rerio
Database: Gene Ontology annotations
Description: Any process that stops, prevents, or reduces the frequency, rate or extent of the vitamin D receptor signaling pathway activity.
Identifier: GO:0070563
Synonyms: down regulation of vitamin D receptor signaling pathway; down-regulation of vitamin D receptor signaling pathway; downregulation of vitamin D receptor signaling pathway; negative regulation of VDR signaling pathway; negative regulation of VDR signalling pathway; negative regulation vitamin D receptor signalling pathway
Parent terms: is a regulation of vitamin D receptor signaling pathway; is a negative regulation of intracellular signal transduction
Regulates: negatively regulates vitamin D receptor signaling pathway
Aspect: biological process
Evidence codes: IBA biological aspect of ancestor

Genes annotated directly (1):
- kank2 (KN motif and ankyrin repeat domains 2): involved in, IBA
